Organism: Homo sapiens
Source: Harmonizome dataset TargetScan Predicted Conserved microRNA Targets
Set type: microRNA
Association: target gene-microRNA associations predicted using conserved miRNA seed sequences
Measurement: association by computational motif search

Genes (366):
MTERF1, NCAM2, ARPP21, FZD5, ZPR1, NEUROD4, CBLL1, BMP4, ERMP1, GPR68, USP1, PIK3AP1, BCAP29, WIF1, TENM3, PHF19, UBQLN2, MECOM, SLC25A53, SOX5, THAP2, HAPSTR1, ITGA7, CPLX1, PTBP1,
LARP4, KPNA3, MYLIP, PIP4P2, SRSF1, TAF9B, EEIG2, CDV3, CRLS1, POFUT1, SAMD13, PGCKA1, FZD8, MARCKS, EP400, SMARCC1, PCDHA13, PCDHA1, FRAS1, PCDHA2, PCDHA12, PCDHA11, PCDHA10, PCDHA6, PCDHA4,
PCDHA7, PCDHA5, PCDHAC1, PCDHA8, PCDHA3, PCDHA9, PCDHAC2, NCEH1, RAB39A, CELF1, DCTN5, CORO2B, TTBK2, SMAD2, KLHL15, SEPHS1, KSR2, RANBP2, TNRC6B, PPFIA1, INTS6, HNRNPUL1, ACTG1, CELF2, C12orf76,
CRLF3, LRRFIP1, CYTIP, CPSF2, UBP1, PFN2, ATP1A2, STUM, NXPE3, MELTF, PNPO, ZMYND12, CWC27, GAS1, LYRM7, RAB14, POF1B, C1QTNF3, YTHDF3, SMOC2, MYPN, TTC28, CLTC, KIAA1671, MFSD6,
PTP4A1, FBXL17, NICN1, CXADR, ZNF469, NONO, RND3, GNAO1, C18orf32, HCAR1, TRIM44, SIX4, LINC03040, MAPK9, NPNT, KIF3B, RAD9A, RPL17-C18orf32, NHLH2, GRAMD2B, DLL4, RAB22A, FMR1, KCTD7, HSPA4L,
EDA, PIGN, FNIP2, TPH2, BSN, ARHGEF26, MARCHF6, CDC73, EPN3, KCNJ9, KCMF1, CIAO1, TSHZ1, RCOR2, SLC9A2, TFDP2, UBE2L3, PTPRO, POU3F2, HIF1AN, SYTL4, CYRIA, UBN2, RND2, FAM120A,
FBXO28, FOXP2, BBX, AAK1, DYNLRB1, C15orf32, UPF2, KLHDC8B, CSRNP3, RGS2, IL10RA, DNAAF9, PDE4D, IRF6, HABP2, ST13, WIZ, B4GALT5, MYT1L, TAL1, CDC27, NIBAN1, MLLT3, AP2B1, GPR3,
EEF1AKMT3, ENTPD7, STXBP1, TTC39C, MARCHF3, SYNPO, UBE2QL1, FZD3, TNS2, PCDH19, RBM4, USP4, RBM14-RBM4, SLC7A11, NR2C2, RTKN2, PAX8, KLLN, KCNA6, MLEC, FAM174B, GNG2, CYYR1, PTEN, TPM3,
ABHD8, PLEKHH2, SAMTOR, PCYT1B, WNT11, TPRG1, SHISA9, ZNF706, ADCY7, TNKS, USP12, MARVELD1, PRR14L, PIGM, COL5A1, SINHCAF, ZBTB7A, ADAMTS5, FIGN, UNC5C, REPS2, DIP2C, MCL1, ULK2, SHOX2,
LARP1, PCGF3, SLC22A7, BICD2, CLCN6, KCNK15, ACACA, ZIC1, SHANK2, CRB3, CASC3, FGF14, GPR155, EXTL2, RPRD1A, MATR3, NIPAL4, PTGFRN, SCAI, SZRD1, ZC3H12B, RASSF8, PALM2AKAP2, PPP1CB, CFAP263,
BRAP, PHIP, FRAT2, TLL1, DNAJC30, GGA2, ESYT2, TGFB2, SLC32A1, FBXO33, YPEL3, KL, CCDC121, SLC9A8, CLDN1, ZBTB38, EML2-AS1, SMC1A, DLGAP4, WDR37, OTUD7B, BTRC, GDAP2, SPTLC3, CSPG4,
STRN, BNC2, FOXK2, LDAF1, NKIRAS2, CCDC85C, LPP, HELZ, SLC4A1, MAF, TRABD2B, ZMAT4, ABHD13, ZIC4, EPM2AIP1, MME, SDHC, TM2D2, FOXN3, IPO7, MXD1, PRKAA2, CABLES1, MAP3K9, TET3,
CPLX2, CRY2, OTUD5, TEX261, MMP16, ZNF704, ELF3, FMN1, KLF6, UNC119, PHF14, THRB, ARID1B, WDTC1, SEMA4F, HIC2, GPD1, RIMKLB, TENT5C, BCAT1, GNE, TMEM167A, EFNA5, TYW5, NFIB,
OXSR1, STK40, N4BP1, PGP, AADACL3, IKZF4, QKI, RHOQ, SHISAL1, CRISPLD2, IMPG2, MLH3, JCAD, CANX, ZNF592, STEAP4, KLHDC10, MTR, SCN3B, SMAD4, NXPH3, PURB, HIP1, TGOLN2, SFXN5,
PGAP1, ZNF652, PLXNA2, LMTK2, AHCYL2, MAFG, PGR, KMT2A, SH3TC2, CBX5, XIAP, MTMR3, PDPK1, CYTH3, STXBP5L, WASF2

Gene list: hsa-miR-3974
Link: http://www.targetscan.org/cgi-bin/targetscan/vert_70/targetscan.cgi?mirg=hsa-miR-3974
